Organism: Homo sapiens
Source: Enrichr library Rummagene kinases
Set type: gene sets mined from supplementary tables of open-access papers
Resource: https://rummagene.com/

Genes (40):
- ACVR2A (activin A receptor type 2A)
- AR (androgen receptor)
- BCL2L1 (BCL2 like 1)
- CD1D (CD1d molecule)
- CD302 (CD302 molecule)
- COL7A1 (collagen type VII alpha 1 chain)
- CRISPLD2 (cysteine rich secretory protein LCCL domain containing 2)
- CRYAB (crystallin alpha B)
- DAB1 (DAB adaptor protein 1)
- EEF1A2 (eukaryotic translation elongation factor 1 alpha 2)
- ELMO1 (engulfment and cell motility 1)
- F3 (coagulation factor III, tissue factor)
- FAM111A (FAM111 trypsin like peptidase A)
- GNG11 (G protein subunit gamma 11)
- GPRC5C (G protein-coupled receptor class C group 5 member C)
- HOPX (HOP homeobox)
- IL17RC (interleukin 17 receptor C)
- KIT (KIT proto-oncogene, receptor tyrosine kinase)
- L3MBTL1 (L3MBTL histone methyl-lysine binding protein 1)
- LEP (leptin)
- LGI4 (leucine rich repeat LGI family member 4)
- LRFN4 (leucine rich repeat and fibronectin type III domain containing 4)
- MAF (MAF bZIP transcription factor)
- MET (MET proto-oncogene, receptor tyrosine kinase)
- OLFM2 (olfactomedin 2)
- PLXDC2 (plexin domain containing 2)
- POPDC3 (popeye domain cAMP effector 3)
- RAMP1 (receptor activity modifying protein 1)
- RBMS3 (RNA binding motif single stranded interacting protein 3)
- SDK1 (sidekick cell adhesion molecule 1)
- SERPINB9 (serpin family B member 9)
- SFRP2 (secreted frizzled related protein 2)
- SFRP4 (secreted frizzled related protein 4)
- SLC16A12 (solute carrier family 16 member 12)
- SLC7A2 (solute carrier family 7 member 2)
- SLCO4C1 (solute carrier organic anion transporter family member 4C1)
- SMPDL3A (sphingomyelin phosphodiesterase acid like 3A)
- SPATA13 (spermatogenesis associated 13)
- TBC1D1 (TBC1 domain family member 1)
- TGFBR1 (transforming growth factor beta receptor 1)

Gene set: PMC6308911-mmc1.xlsx-ENCODE IR IGH NGH-Unnamed 34 INSR
Study: PMC6308911
